# cellular response to magnesium ion

Organism: Sus scrofa
Source: Gene Ontology annotations
Aspect: biological process
Evidence codes: IEA electronic annotation; ISS sequence or structural similarity

Any process that results in a change in state or activity of a cell (in terms of movement, secretion, enzyme production, gene expression, etc.) as a result of a magnesium ion stimulus.

Genes annotated directly (3):
- FBP1 (fructose-bisphosphatase 1): involved in, ISS; IEA
- KCNA1 (potassium voltage-gated channel subfamily A member 1): involved in, IEA
- SLC41A1 (solute carrier family 41 member 1): involved in, IEA

Identifier: GO:0071286
Parent terms: is a response to magnesium ion; is a cellular response to metal ion
